# prothoracic coxal bristle on hairy island

Organism: Drosophila melanogaster
Source: FlyBase phenotype annotations (phenotypic class, or the anatomical structure affected)

A relatively long bristle located on a small island of hairs (trichomes) in an otherwise bare region of cuticle on the lateral side of the costa at the distal end, adjacent to its joint with the trochanter.

Genes whose perturbation gives this phenotype (1):
- tsh (teashirt): tsh<md621> PMID:10842058

Identifier: FBbt:00004259
Synonyms: T1 BH-
Parent terms: is a microchaeta; is a prothoracic leg mechanosensory bristle; is a prothoracic coxal bristle
